# NFKB2 (nuclear factor kappa B subunit 2) (part 1 of 2)

Organism: Homo sapiens
Source: UniBind robust binding sites
Method: ChIP-seq peaks with a well-placed motif match, within 1000 bases of a transcription start site; from most of the collection's experiments

Genes with a site, most supported first (3656):
ISG15, FAAP20, SMIM1, C1orf174, LINC01134, KCNAB2, RNF207, ENSG00000226944, ACOT7, PHF13, THAP3, CAMTA1, ENSG00000237436, TNFRSF9, PARK7, LOC124900452, ENSG00000270282, RERE, MIR6728, SLC2A5, PIK3CD-AS1, PIK3CD-AS2, PIK3CD, LZIC, NMNAT1,
AL357140.2, PGD, DISP3, PRDM2, CTRC, DNAJC16, FBLIM1, SZRD1, NECAP2, RNU1-1, AL137802.2, ENSG00000285853, NBPF1, RCC2, ENSG00000290096, UBR4, EMC1-AS1, ENSG00000158747, MICOS10, MICOS10-DT, ENSG00000270136, LOC117779438, DDOST, MIR1256, ECE1,
ECE1-AS1, NBPF3, ENSG00000283234, LINC00339, LINC01635, ENSG00000289694, CDC42, ENSG00000285752, ZNF436, CLIC4, RUNX3, ENSG00000284657, TMEM50A, PAQR7, RPS6KA1, ENSG00000289452, ARID1A, PIGV, TRNP1, Y_RNA, FGR, SESN2, MED18, RCC1, EPB41,
COL16A1, PTP4A2, LOC128031832, AL136115.3, CCDC28B, MARCKSL1, RBBP4, TSLIG1, S100PBP, YARS1, RNF19B, TRAPPC3, MAP7D1, THRAP3, MIR6732, MEAF6, AL354702.2, MFSD2A, ENSG00000290111, EDN2, HIVEP3, ZMYND12, PPCS, ZNF691, ZNF691-DT,
CCDC24, LOC107984948, ENSG00000226804, RNU5D-1, DYNLT4, BTBD19, ENSG00000290041, TESK2, ENSG00000288208, PRDX1, TMEM69, ENSG00000227857, MOB3C, FOXD2, OSBPL9, ORC1, PRPF38A, EEF1GP7, FAM151A, USP24, LINC01767, PLPP3, HSD52, FGGY, NFIA,
PATJ, ALG6, ITGB3BP, EFCAB7, CACHD1, LINC01359, AL357078.2, LEPR, LEPROT, RN7SL854P, IL23R, SERBP1, DEPDC1, DEPDC1-AS1, CRYZ, TYW3, FUBP1, LOC124904808, CTBS, ENSG00000289881, BCL10, ENSG00000223653, SH3GLB1, PKN2-AS1, KYAT3,
RBMXL1, GBP4, AC099063.4, LRRC8B, EVI5, LOC124900443, DIPK1A, ENSG00000289544, LOC124904219, DR1, ENSG00000223745, SLC44A3-AS1, FRRS1, RNU4-75P, CDC14A, VCAM1, EXTL2, AC104506.1, SLC30A7, STXBP3, ATXN7L2, GSTM4, ENSG00000228420, CSF1, CEPT1,
DRAM2, CHI3L2, DDX20, LOC101928718, RNU7-70P, MOV10, SLC16A1, ENSG00000226419, AL390242.1, LRIG2, LRIG2-DT, HIPK1, HIPK1-AS1, TRIM33, DENND2C, NRAS, MIR548AC, CD58, MIR320B1, TTF2, WARS2, WARS2-AS1, AL359915.1, LINC01780, RNVU1-14,
AC245014.3, PIAS3, PEX11B, GNRHR2, LIX1L, RNVU1-6, ENSG00000233396, AC239799.2, LOC124904613, PRKAB2, ENSG00000180867, AC242426.2, NBPF11, RNVU1-3, RNVU1-27, ENSG00000206828, LINC00869, H2BC19P, H2AC18, ENSG00000290791, BOLA1, H2AC21, ANP32E, RPRD2, ENSG00000203804,
ENSG00000289457, RN7SL473P, MCL1, LOC107985203, LYSMD1, ENSG00000163156, VPS72, ZNF687, ZNF687-AS1, PI4KB, AL391069.3, RFX5, RFX5-AS1, AL589765.6, S100A10, AL450992.1, LCE3D, IVL, CHTOP, ENSG00000271853, AL162258.2, GATAD2B, LOC101928059, CRTC2, MIR5698,
ADAR, KCNN3, AL451085.1, SHC1, CKS1B, ENSG00000289103, THBS3, MTX1, FDPS, RUSC1, RUSC1-AS1, GON4L, SYT11, ARHGEF2, ARHGEF2-AS2, LAMTOR2, UBQLN4, LMNA, SEMA4A, TSACC, CCT3, MIR9-1HG, MIR9-1, MEF2D, GPATCH4,
MRPL24, PRCC, AL590666.5, MIR765, ARHGEF11, AIM2, FCER1A, ENSG00000279430, TAGLN2, ATP1A4, PEA15, DCAF8, DCAF8-DT, SLAMF1, F11R, DEDD, RRM2P2, FCGR2A, ATF6, ATF6-DT, UAP1, LOC124904671, ENSG00000238022, LRRC52, AL356441.1,
MGST3, FAM78B, LOC112268276, ENSG00000234142, AL359962.3, CD247, MPC2, DCAF6, TIPRL, GORAB, GORAB-AS1, PRRC2C, VAMP4, SUCO, TNFSF4, RABGAP1L, RABGAP1L-DT, ENSG00000230124, STX6, IER5, ENSG00000289589, RGS16, LINC01686, SMG7, SMG7-AS1,
RGL1, ARPC5, TSEN15, AL078645.1, NIBAN1, SWT1, TRMT1L, RGS1, DENND1B, LHX9, ZNF281, AC104461.1, MROH3P, KIF21B, AL358473.1, IPO9, IPO9-AS1, ARL8A, ACTG1P25, ENSG00000291234, LINC01353, ENSG00000288925, BTG2, BTG2-DT, ATP2B4,
ENSG00000236035, LINC00303, PPP1R15B, ENSG00000288934, PIK3C2B, CDK18, NUCKS1, RAB29, AC119673.1, IKBKE, IKBKE-AS1, AC244034.2, RASSF5, IL10, CR1L, CD46P1, CD46, PLXNA2, TRAF3IP3, HHAT, ENSG00000288738, NEK2-DT, ENSG00000233626, ATF3, BATF3,
CENPF, EPRS1, AL929091.1, CAPN2, TP53BP2, ENSG00000288999, WDR26, LBR, MIXL1, ITPKB-IT1, COQ8A, ZNF678, SNAP47, RNA5S17, AL160004.1, URB2, TAF5L, TSNAX, TSNAX-DT, TSNAX-DISC1, ENSG00000287856, TARBP1, AL160408.2, AL160408.3, LNCATV,
LINC01348, TOMM20, LYST, ENO1P1, MTR, AL359764.3, KMO, RN7SKP12, COX20, BX323046.2, HNRNPU, BX323046.1, ENSG00000235021, ZNF670-ZNF695, ZNF670, SH3BP5L, MIR3124, ADARB2, ENSG00000278419, ENSG00000229672, KLF6, ENSG00000288755, ENSG00000240180, IL2RA, RBM17,
PFKFB3, PFKFB3-AS1, GATA3, CELF2, UPF2, CAMK1D, ENSG00000289395, RNU6ATAC39P, OPTN, CCDC3, ENSG00000289266, PHYH, MIR4293, MINDY3, VIM, VIM-AS1, ARL5B, MLLT10, COMMD3, COMMD3-BMI1, AL158211.3, ARHGAP21, ABI1, ANKRD26, MASTL,
YME1L1, WAC, ENSG00000254635, ENSG00000232624, AL355376.1, MAP3K8, ENSG00000289874, LOC105376479, ZNF438, ZEB1, ZEB1-AS1, ENSG00000237797, ARHGAP12, EPC1, CREM, AL392046.1, ZNF33A, DEPP1, FRMPD2, AC068898.1, LOC105378305, MBL2, NRBF2, TATDN1P1, HERC4,
ATOH7, DDX21, SRGN, TSPAN15, EIF4EBP2, SGPL1, ENSG00000289738, SLC29A3, MIR7152, AC022392.1, P4HA1, DNAJC9, DNAJC9-AS1, ENSG00000288559, POFUT4, ENSG00000279689, NDST2, CAMK2G, PLAU, KCNMA1, ZMIZ1, PPIF, TMEM254, ENSG00000230091, TSPAN14,
CCSER2, ATAD1, CFL1P1, PTEN, KLLN, MLDHR, LOC105378415, STAMBPL1, FAS, ACTA2, ENSG00000275693, AL157394.3, IFIT3, NOC3L, TBC1D12, ZNF518A, AC021037.1, PI4K2A, GOLGA7B, GOLGA7B-DT, PAX2, OGA, HPS6, NOLC1, NFKB2,
MIR146B, TRIM8, RNU6-1231P, SFR1, MXI1, ENSG00000203497, NHLRC2, DCLRE1A, LINC00867, FAM204A, MCMBP, WDR11, WDR11-DT, TACC2, PLEKHA1, FAM24B, C10orf88B, MKI67, TCERG1L, BNIP3, PAOX, ENSG00000254536, ENSG00000289568, IFITM1, IFITM3,
AC136475.5, TALDO1, SLC25A22, PANO1, CRACR2B, PHLDA2, AC127526.5, RHOG, STIM1, STIM1-AS1, AC090587.2, ENSG00000221031, ENSG00000285498, SMPD1, RRP8, ILK, AC091564.2, TAF10, ZNF215, AC087280.2, PPFIBP2, SYT9-AS1, ENSG00000255159, ENSG00000289518, SBF2-AS1,
AMPD3, ZBED5, ZBED5-AS1, BMAL1, ENSG00000290083, PSMA1, ENSG00000256206, CYP2R1, HPS5, GTF2H1, TSG101, ENSG00000289499, UEVLD, E2F8, ENSG00000254906, QSER1, TCP11L1, ABTB2, CAT, SLC1A2-AS1, PAMR1, WEE2P1, AL136146.2, PRR5L, TRAF6,
TTC17, AC087276.2, MIR129-2, ALKBH3-AS1, AC087521.3, CD82, TSPAN18, CRY2, PEX16, PHF21A, AMBRA1, ATG13, HARBI1, CELF1, CNOT12, CLP1, LPXN, ZFP91, ENSG00000255073, FAM111A, FAM111A-DT, LOC100422399, LOC102723575, PATL1, AP000777.1,
AHNAK, AP001363.2, MTA2, ROM1, EML3, UBXN1, TTC9C, HNRNPUL2, HNRNPUL2-BSCL2, POLR2G, TAF6L, AP001160.2, STX5, STX5-DT, WDR74, CHRM1-AS1, RTN3, ZFTA, FERMT3, FKBP2, LOC114841035, BAD, GPR137, NRXN2, MAP4K2,
PPP2R5B, MAJIN, ARL2, ARL2-SNX15, POLA2, ENSG00000285816, AP000944.6, CDC42EP2, LOC105369344, ENSG00000290057, FAUP4, ENSG00000290061, MALAT1, TALAM1, ZNRD2, ENSG00000260233, ENSG00000290026, MAP3K11, RELA, RELA-DT, EFEMP2, FIBP, CCDC85B, GAL3ST3, AP006287.2,
KLC2, LOC124902694, PELI3, DPP3, ENSG00000255517, ZDHHC24, ACTN3, RNU7-23P, KDM2A, AIP, GSTP1, NUDT8, SMIM38, ENSG00000260877, ENSG00000279459, NUMA1, LRRC51, LRTOMT, INPPL1, ARAP1, STARD10, ATG16L2, ENSG00000285693, FCHSD2, AP002761.2,
ENSG00000256189, ENSG00000280269, MOGAT2, DGAT2, DGAT2-DT, UVRAG, THAP12, GVQW3, AP001189.5, LRRC32, AP001189.4, PAK1, RSF1, LINC02728, RAB30, RAB30-DT, PICALM, EED, ENSG00000288809, HIKESHI, CTSC, LOC101929174, PANX1, FUT4, MAML2,
MIR1260B, BIRC3, BIRC2, ENSG00000288833, TMEM123, TMEM123-DT, NPAT, ATM, ZC3H12C, LOC100132078, AP002008.1, LINC02703, BUD13, BUD13-DT, SIK3, AP000757.2, IL10RA, PHLDB1, DDX6, AP004609.3, COX7CP3, CXCR5, ENSG00000255121, SLC37A4, HMBS,
ABCG4, USP2-AS1, USP2, POU2F3, SORL1, SORL1-AS1, LOC124900305, MIR4493, EI24, HYLS1, RPUSD4, SIRAL1, AP001318.1, DCPS, TIRAP-AS1, ENSG00000289398, SENCR, AP002856.3, MIR4697, WNT5B, AC005841.1, CCND2, ENSG00000285901, PLEKHG6, TAPBPL,
CD27-AS1, CHD4, ENSG00000285238, ENO2, ATN1, C1RL, C1RL-AS1, FOXJ2, AICDA, RIMKLB, M6PR, CD69, OLR1, KLRK1-AS1, MAGOHB, LINC02366, ETV6, CDKN1B, DDX47, H4C16, RPL7P40, AEBP2, SOX5, BCAT1, ENSG00000255921,
AC087239.1, ENSG00000289928, SSPN-AS1, ITPR2, ENSG00000247903, TM7SF3, BMAL2, KLHL42, MANSC4, AC009511.2, ENSG00000256843, ABCD2, LOC105369736, CNTN1, PDZRN4, PLEKHA8P1, ANO6, ENSG00000273015, ARID2, ENSG00000289229, SCAF11, ENSG00000289046, RPAP3, ENSG00000257433, SENP1,
PFKM, AC074029.3, RND1, ENSG00000272822, WNT1, RHEBL1, LMBR1L, FMNL3, TMBIM6, SLC4A8, GALNT6, NR4A1, KRT8, IGFBP6, RNU6-333P, CSAD, ZNF740, RARG, ESPL1, PRR13, LOC100419830, ATF7, ATF7-NPFF, CALCOCO1, HOXC9,
HOXC-AS2, AC012531.1, HOXC5, MIR615, ENSG00000250432, LINC02381, CBX5, HNRNPA1, ENSG00000289154, BLOC1S1, ENSG00000258311, ENSG00000257390, RAB5B, PA2G4, SMARCC2, AC073896.4, ENSG00000257303, CS, PAN2, RBMS2, BAZ2A, STAT6, SHMT2, AC137834.2, R3HDM2,
R3HDM2-DT, INHBE, LOC124902947, DDIT3, LOC128125814, MBD6, ENSG00000287908, TSPAN31, METTL1, EEF1AKMT3, TSFM, ENSG00000257953, LINC03235, LOC101927608, LRIG3, LRIG3-DT, MIRLET7I, LINC01465, MIRLET7IHG, AC048341.2, AC078814.1, SRGAP1, RASSF3, RASSF3-AS1, HELB,
RAP1B, ENSG00000289173, NUP107, LOC100507250, SLC35E3, ENSG00000257336, YEATS4, KCNMB4, ZFC3H1, RAB21, PHLDA1, ENSG00000257839, NAP1L1, TMTC2, AC091214.1, LRRIQ1, TSPAN19, RLIG1, AC010201.3, MTCH2P2, EEA1, NUDT4, ENSG00000257252, UBE2N, CRADD,
MIR5700, ELK3, CDK17, RNU4-41P, LINC02453, TMPO, TMPO-AS1, ARL1, AC063948.1, DRAM1, RPL9P24, WASHC3, NUP37, PARPBP, HSP90B1, TTC41P, ENSG00000289557, SLC41A2, C12orf75, ABTB3, CORO1C, SSH1, MVK, MMAB, ATP2A2,
ENSG00000289311, PPTC7, MIR6760, SH2B3, RPL7AP60, OAS3, TESC, ENSG00000258285, SIRT4, KDM2B, ORAI1, ENSG00000286586, LINC01089, SETD1B, DIABLO, KMT5A, CCDC92, ZNF664, ENSG00000274874, AACS, ENSG00000256128, LINC02393, ENSG00000279500, AC073912.1, ENSG00000222438,
AC140118.2, GALNT9, ENSG00000279704, PGAM5, ENSG00000121388, ENSG00000260131, LINC00463, LINC01053, LNX2, ENSG00000186184, ENSG00000247381, ENSG00000232117, HSPH1, ENSG00000234535, ENSG00000288767, UFM1, LINC00571, COG6, WBP4, DGKH, AKAP11, EPSTI1, TPT1, ENSG00000170919, LCP1,
CYSLTR2, CAB39L, PHF11, KPNA3, AL136301.1, DLEU2, AL137060.3, GUCY1B2, DHRS12, ENSG00000231856, DIS3, PIBF1, KLF12, CLN5, ENSG00000283208, FBXL3, MYCBP2-AS1, SLAIN1, MIR3665, MIR17HG, MBNL2, ENSG00000285448, GGACT, ENSG00000289454, ARGLU1,
ABHD13, LIG4, LOC101927712, RAB20, CARS2, ING1, ANKRD10, PARP2, AL355075.4, RPPH1, ENSG00000259144, ENSG00000258963, EDDM3A, EDDM3B, ARHGEF40, NDRG2, LINC00641, HNRNPC, SUPT16H, LOC107984643, CHD8, ENSG00000256385, TRAV3, DAD1, REM2,
ENSG00000279656, CDH24, BCL2L2, PPP1R3E, PABPN1, ZFHX2, JPH4, NRL, PSME1, RNF31, PSME2, ENSG00000259529, TM9SF1, ENSG00000288820, CIDEB, LTB4R2, CBLN3, CMA1, GZMH, STXBP6, ENSG00000258038, RNU6-7, AL161665.2, BAZ1A, BAZ1A-AS1,
SRP54, ENSG00000258704, SEPTIN7P1, NFKBIA, NKX2-1, ENSG00000253563, KLHL28, TOGARAM1, PRPF39, PRPF39-DT, AL139099.1, DNAAF2, KLHDC2, ENSG00000214900, ENSG00000288855, NIN, GNG2, NID2, SAMD4A, ENSG00000285774, DHRS7, PPM1A, SIX4, LINC03033, HIF1A,
ENSG00000258777, LOC124900352, WDR89, LOC105370532, ZBTB25, ZBTB1, AL139022.2, AL355076.2, FUT8, ENSG00000276116, MIR625, GPHN, AL359232.1, PALS1, TMEM229B, RAD51B, RNU6-921P, ZFP36L1, ENSG00000289626, RGS6, AC004828.1, DPF3, ENSG00000239544, PSEN1, MIDEAS,
MIDEAS-AS1, LIN52, FCF1, AREL1, AF111167.1, BATF, FLVCR2, IFT43, IRF2BPL, AC007686.3, LINC02288, AC007686.2, LINC02328, FOXN3, AL137230.1, LINC02321, RNU7-30P, GPR68, AL135818.1, CCDC88C, SERPINA3, SYNE3, SYNE3-AS1, ATG2B, GSKIP,
VRK1, CCDC85C, ENSG00000258504, WARS1, WDR25, ENSG00000258404, LINC00239, AL118558.3, ENSG00000289482, ENSG00000258959, HSP90AA1, WDR20, CINP, TECPR2, AL132801.1, TRAF3, ENSG00000259374, RNU4-68P, KLC1, MIR4710, ENSG00000279140, CDCA4, GPR132, MTA1, MTA1-DT,
TEDC1, NIPA1, UBE3A, NOP10, NUTM1, GOLGA8B, MIR8063, ENSG00000175779, LINC02915, BMF, CHST14, ITPKA, TYRO3, ENSG00000259838, EHD4, VPS39, ENSG00000261002, HAUS2, LRRC57, ENSG00000285942, UBR1, MAPDA, LCMT2, SHF, AC051619.8,
AC090527.3, SQOR, SECISBP2L, GABPB1, ENSG00000244879, GABPB1-IT1, RNA5SP395, TRPM7, LOC128092252, SPPL2A, AP4E1, ENSG00000273674, DMXL2, LYSMD2, AC023906.2, ENSG00000259712, MYO5A, ARPP19, RAB27A, AC018926.2, RNU6-1287P, AC084781.1, ADAM10, ENSG00000286897, CCNB2,
ENSG00000240163, ANXA2, ICE2, RORA-AS1, AC103740.2, LACTB, FBXL22, PIF1, DENND4A, C15orf61, IQCH-AS1, MAP2K5, PIAS1, ENSG00000260602, GLCE, ENSG00000245750, ENSG00000289525, LINC02205, PKM, PARP6, ENSG00000261423, ENSG00000261281, NEO1, STOML1, PML,
STRA6, ENSG00000277718, SEMA7A, UBL7, UBL7-DT, LOC124900366, ENSG00000260103, AC012435.3, ARID3B, AC100835.1, ENSG00000260152, MAN2C1, ENSG00000260274, ENSG00000261714, SIN3A, AC105137.2, SNUPN, FBXO22, TMEM266, ETFA, TSPAN3, PEAK1, HMG20A, ABHD17C, TLNRD1,
LOC128071545, ENSG00000286488, ZSCAN2, ENSG00000176700, ENSG00000291159, WDR73, ENSG00000286505, PDE8A, ENSG00000291212, AKAP13, MIR7706, ISG20, HAPLN3, FANCI, LOC105371031, LINC00928, TICRR, AP3S2, IDH2, FURIN, CHD2, MIR3175, NR2F2, MIR1469, IGF1R,
LUNAR1, AC090164.2, FAM234A, PIGQ, NHLRC4, Z97653.1, AL031716.1, CACNA1H, UBE2I, AC120498.9, TSR3, GNPTG, UNKL, UQCC4, NME3, MSRB1, RPS2, ENSG00000255198, ENSG00000255513, SNORA78, ZNF598, PDPK1, KREMEN2, IL32, IFT38,
LOC105371062, LINC01569, MGRN1, ABAT, USP7-AS1, LITAF, MIR193BHG, ARL6IP1, ENSG00000260342, SMG1, ENSG00000260352, UQCRC2, AC092119.2, EEF2K, PLK1, NSMCE1, NSMCE1-DT, IL4R, AC106739.1, IL27, ENSG00000278665, ENSG00000278725, ATXN2L, AC145285.6, PRRT2,
ENSG00000238045, ENSG00000280893, MVP, MAPK3, ENSG00000261416, ZNF785, AC093249.2, ENSG00000288983, PRR14, MIR762HG, MIR4519, STX4, ZNF668, ZNF646, PYCARD, ITGAX, KRABD5, ZNF267, HDIP1, AC026470.2, AC007610.2, NOD2, CYLD, CYLD-AS1, MIR3181,
CHD9NB, CHD9, ENSG00000288801, BBS2, AC026461.3, CFAP69P1, CX3CL1, DOK4, CCDC102A, CFAP20, ENSG00000260927, CNOT1, ENSG00000260851, CMTM3, CES3, TRADD, FBXL8, FHOD1, ATP6V0D1, ATP6V0D1-DT, CARMIL2, ENKD1, C16orf86, NUTF2, CENPT,
EDC4, DPEP2, NFATC3, ENSG00000279693, TERF2, AC026464.2, NFAT5, MIR1538, NOB1, IL34, ATXN1L, ZNF821, IST1, ZFHX3, MLKL, ZNRF1, VN2R10P, LINC01227, C16orf46, ENSG00000245059, KLHL36, COX4I1, EMC8, IRF8, AC092723.5,
ENSG00000268804, AC092723.4, KLHDC4, CYBA, GALNS, TRAPPC2L, AC135782.2, ANKRD11, SPIRE2, MYO1C, DPH1, ENSG00000262810, TRPV3, SPNS2, ALOX15, ARRB2, PFN1, ENO3, SPAG7, AC004771.4, CAMTA2, AC004771.3, AC087500.2, NLRP1, ENSG00000215067,
RNASEK, RNASEK-C17orf49, BACC1, BCL6B, ELP5, CTDNEP1, AC003688.2, EIF5A, NEURL4, ENSG00000224647, KCTD11, TMEM95, AC026954.3, TMEM102, FGF11, ZBTB4, ENSG00000181222, TNFSF13, AC016876.3, SENP3, WRAP53, TP53, KDM6B, ENSG00000288748, ENSG00000288929,
CHD3, NAA38, PER1, AURKB, PFAS, MFSD6L, NTN1, STX8, TMEM220, TMEM220-AS1, ENSG00000285220, CDRT4, TRPV2, RNU6-767P, ENSG00000280198, EPN2, EPN2-AS1, MAP2K3, LOC124903956, KSR1, ITM2BP1, SARM1, UNC119, TLCD1, AC010761.6,
NEK8, FLOT2, AC024267.6, PHF12, ENSG00000263709, NUFIP2, AC104564.4, ENSG00000263370, SSH2, EFCAB5, AC104984.1, UTP6, ENSG00000265794, LOC105371734, AC024610.2, CCL1, RFFL, ENSG00000243423, UNC45B, SLFN5, RPL23, LASP1, MIEN1, IKZF3, ZPBP2,
NR1D1, CDC6, RARA, ENSG00000287644, RNA5SP441, CCR7, ENSG00000278954, STAT5A, STAT5B, STAT3, RAMP2, RAMP2-AS1, BRCA1, NBR1, ENSG00000267002, ENSG00000267340, TMEM106A, Metazoa_SRP, LSM12, HROB, GRN, DBF4B, EFTUD2, DNAAF19, AC018521.6,
SNX11, MIR196A1, NGFR, AC015795.1, FAM117A, AC027801.3, ITGA3, PICART1, PDK2, AC002401.4, CACNA1G, CACNA1G-AS1, TOB1, TOB1-AS1, MMD, RNF126P1, MRPS23, CUEDC1, VEZF1, ENSG00000280233, SRSF1, ENSG00000266086, ENSG00000279069, MIR4736, TSPOAP1-AS1,
RNF43, LOC124904154, ENSG00000290039, RNU1-52P, RNVU1-34, MIR21, HEATR6, ENSG00000267416, WFDC21P, ENSG00000280852, USP32, RNU6-623P, AC005901.1, MED13, ENSG00000289293, CYB561, LIMD2, STRADA, GH1, ICAM2, ERN1, ENSG00000289957, TEX2, RN7SL735P, NOL11,
ENSG00000266117, AMZ2, AC005332.1, SLC16A6, ARSG, WIPI1, ABCA5, ENSG00000227036, LINC02074, TTYH2, SUMO2, MRPS7, GGA3, GRB2, H3-3B, ENSG00000279382, JMJD6, METTL23, MFSD11, SRSF2, SYNGR2, SOCS3, SOCS3-DT, CYTH1, AC022966.2,
CBX2, AC116025.2, RNF213, AC120024.1, RPTOR, ENSG00000289764, NDUFAF8, MAFG, MILIP, ENSG00000263585, CCDC57, AC132872.2, CSNK1D, WDR45B, ENSG00000279613, THOC1, ENSG00000263884, ENSG00000176912, EMILIN2, ENSG00000289061, ENSG00000266397, TGIF1, ZBTB14, L3MBTL4, ANKRD12,
NDUFV2-AS1, TWSG1, AP001033.3, AP005120.1, PIEZO2, AP001120.1, PSMG2, SPIRE1, PTPN2, CEP192, ENSG00000266969, LDLRAD4, AP002505.3, ENSG00000263748, ESCO1, ABHD3, TTC39C, IMPACT, SS18, TAF4B, TRAPPC8, AC009831.1, RNF138, NOL4, AC104985.1,
ENSG00000280406, ENSG00000267797, ELP2, SLC39A6, ENSG00000288917, FHOD3, LOC124904288, SETBP1, MIR4527HG, ENSG00000279366, SMAD2, ENSG00000279250, SMAD7, ENSG00000266905, SMAD4, ENSG00000289868, MEX3C, TCF4, TCF4-AS1, ENSG00000267325, LINC01416, ENSG00000267146, AC090340.1, ENSG00000231544, NEDD4L,
ENSG00000267396, MIR122HG, AC105105.1, ALPK2, LMAN1, PMAIP1, ENSG00000267487, AC022726.1, BCL2, AC022726.2, HMSD, LINC00305, TIMM21, FBXO15, CYB5A, AC090398.2, PTGR3, LINC01893, ENSG00000266844, AC114341.2, TPGS1, BSG, POLRMT, PTBP1, ARID3A,
ARHGAP45, POLR2E, SBNO2, STK11, CIRBP, MBD3, KLF16, ADAT3, SCAMP4, CSNK1G2, MKNK2, IZUMO4, JSRP1, TIMM13, LMNB2, LINC01775, GADD45B, THOP1, GNA15-DT, NFIC, APBA3, EBI3, YJU2, ENSG00000280247, STAP2,
AC104521.1, CHAF1A, LRG1, ENSG00000267385, TICAM1, ENSG00000267484, PTPRS, NRTN, RANBP3, RANBP3-DT, ENSG00000267299, SLC25A23, CD70, TNFSF14, GPR108, MIR6791, TRIP10, SH2D3A, FCER2, CERS4, MUC16, ZNF559, ZNF559-ZNF177, ENSG00000196605, PPAN,
PPAN-P2RY11, MIR4322, S1PR2, AC011511.3, ICAM1, ICAM4, ICAM5, ENSG00000167807, FDX2, TYK2, CDC37, MIR1181, PDE4A, C19orf38, RAB3D, TMEM205, CCDC159, ZNF491, AC008543.5, DHPS, ENSG00000285589, TNPO2, MIR5684, NFIX, STX10,
IER2, AC011446.3, ENSG00000267598, MIR27A, MIR23A, MIR24-2, ENSG00000266913, ADGRE5, TECR, NDUFB7, ADGRE3, ZNF333, ENSG00000279748, TMEM38A, SMIM7, ENSG00000268790, NWD1, MRPL34, BST2, BISPR, FCHO1, JAK3, KCNN1, ARRDC2, ENSG00000273654,
IFI30, RAB3A, AC005759.1, PGPEP1, HOMER3, ENSG00000269019, ENSG00000064489, RFXANK, ENSG00000213999, BORCS8, GATAD2A, GMIP, BNIP3P10, BNIP3P40, CCNE1, AC008507.2, ENSG00000267714, CEBPG, GRAMD1A, ENSG00000269303, LSR, FFAR1, FFAR2, ENSG00000226510, ZBTB32
